# regulation of feeding behavior

Organism: Canis lupus familiaris
Source: Gene Ontology annotations
Aspect: biological process
Evidence codes: IBA biological aspect of ancestor; IEA electronic annotation

Any process that modulates the rate, frequency or extent of the behavior associated with the intake of food.

Genes annotated directly (2):
- MC4R (melanocortin 4 receptor): involved in, IBA
- QRFP (pyroglutamylated RFamide peptide): involved in, IBA; IEA

Genes annotated directly: involved in, IEA (6):
AGRP, FAM237A, GPR171, LEPR, MC3R, PMCH

Further genes annotated to more specific terms (8):
- CFAP20 (cilia and flagella associated protein 20)
- GNAI1 (G protein subunit alpha i1)
- INS (insulin)
- NPY2R (neuropeptide Y receptor Y2)
- NR4A3 (nuclear receptor subfamily 4 group A member 3)
- OPN3 (opsin 3)
- PYY (peptide YY)
- UCN (urocortin)

Identifier: GO:0060259
Synonyms: regulation of feeding behaviour
Parent terms: is a regulation of behavior
Regulates: regulates feeding behavior
Child terms with annotated genes: regulation of eating behavior (4); negative regulation of feeding behavior (4); positive regulation of feeding behavior (4)
